Organism: Homo sapiens
Source: Harmonizome dataset GeneSigDB Published Gene Signatures
Set type: PubMedID
Association: gene-PubMedID associations by PubMedID of publication reporting gene signature
Measurement: association by data aggregation

Genes (50):
ADAMDEC1, AMN, ARID3A, BHLHE40, BMP4, CCL21, CDH17, CLDN7, CNTN1, DACH1, DLL1, EMILIN1, EPCAM, FBP2, FGF8, FGFR2, FOXQ1, GHR, HAO2, HOXA2, IL10RA, ITGA8, KITLG, LAMA2, MADCAM1,
MELTF, MYLK, OTC, P2RY14, PBX3, PCK1, PRKCZ, PTCH1, PTCH2, PTGS1, PTH1R, SCARB2, SEMA3E, SHISA2, SLC40A1, SPINK1, SPON2, ST8SIA4, STC2, STX3, TBX3, TCF21, TGFBI, THBS4, TNFRSF11B

Set: 17617570-Table3
Study: PMID:17617570
Link: http://genesigdb.org/genesigdb/signaturedetail.jsp?signatureId=17617570-Table3
